Regulator (lncRNA or gene): PRAL (p53 regulation associated lncRNA)
Species: Homo sapiens
Database: LncTarD

Positively regulated targets (1):
- TP53 (tumor protein p53): Lung cancer, cell proliferation(-); Hepatocellular carcinoma, interact with protein, cell growth(-);apoptosis process(+); PMID 28396580, 26663434
